Organism: Macaca mulatta
Source: Gene Ontology annotations
Aspect: biological process
Evidence codes: IBA biological aspect of ancestor; IEA electronic annotation

Genes annotated directly (4):
- FANCM (FA complementation group M): involved in, IBA
- HELQ (helicase, POLQ like): involved in, IBA; IEA
- RAD54L (RAD54 like): involved in, IBA
- XRCC3 (X-ray repair cross complementing 3): involved in, IBA

Further genes annotated to more specific terms (6):
- BRCA2 (BRCA2 DNA repair associated)
- RAD51 (RAD51 recombinase)
- RAD51C (RAD51 paralog C)
- RAD52 (RAD52 homolog, DNA repair protein)
- SPIDR (scaffold protein involved in DNA repair)
- SWSAP1 (SWIM-type zinc finger 7 associated protein 1)

GO term: double-strand break repair via synthesis-dependent strand annealing
SDSA is a major mechanism of double-strand break repair in mitosis which allows for the error-free repair of a double-strand break without the exchange of adjacent sequences. The broken DNA searches for and base pairs with a homologous region in an intact chromosome. DNA synthesis initiates from the 3' end of the invading DNA strand, using the intact chromosome as the template. Newly synthesized DNA is then displaced from the template and anneal with its complement on the other side of the double-strand break.
Identifier: GO:0045003
Parent terms: is a double-strand break repair via homologous recombination
Child terms with annotated genes: DNA recombinase assembly (6)
